Disease: spermatogenic failure 5
Species: Caenorhabditis elegans
Database: Alliance of Genome Resources disease annotations
Description: A spermatogenic failure that is characterized by autosomal recessive inheritance of large-headed, multiflagellar, polyploid spermatozoa that has material basis in mutation in the AURKC gene on chromosome 19q13.
Identifier: DOID:0070183
Synonyms: Infertility associated with multi-tailed spermatozoa and excessive deoxyribonucleic acid; infertility associated with multi-tailed spermatozoa and excessive DNA; infertility associated with multitailed spermatozoa and excessive DNA; macrocephalic sperm head syndrome; male infertility due to macrozoospermia; male infertility with large-headed, multiflagellar, polyploid spermatozoa
Parent terms: is a autosomal recessive disease; is a spermatogenic failure
Evidence codes: IEA electronic annotation

Associated genes (1):
- air-2 (Aurora/IPL1-related protein kinase 2): implicated via orthology, IEA based on AURKC (Hsa)
